Compound: SF-1126
Species: Homo sapiens
Database: Probes & Drugs

Targets (9):
- BRD4 (bromodomain containing 4): cellular pActivity 5.28
- PIK3CA (phosphatidylinositol-4,5-bisphosphate 3-kinase catalytic subunit alpha): inhibitor; drug target
- PIK3CB (phosphatidylinositol-4,5-bisphosphate 3-kinase catalytic subunit beta): inhibitor; drug target
- PIK3CD (phosphatidylinositol-4,5-bisphosphate 3-kinase catalytic subunit delta): inhibitor; drug target
- PIK3CG (phosphatidylinositol-4,5-bisphosphate 3-kinase catalytic subunit gamma): inhibitor; drug target
- PIK3R1 (phosphoinositide-3-kinase regulatory subunit 1): inhibitor; drug target
- PIK3R2 (phosphoinositide-3-kinase regulatory subunit 2): inhibitor; drug target
- PIK3R3 (phosphoinositide-3-kinase regulatory subunit 3): inhibitor; drug target
- PIK3R5 (phosphoinositide-3-kinase regulatory subunit 5): inhibitor; drug target
